Organism: Mus musculus
Source: Mouse Genome Informatics, Mammalian Phenotype annotations of single-gene genotypes

Genes whose perturbation gives this phenotype (98):
- Abca1 (ATP-binding cassette, sub-family A member 1): Abca1<tm1Jdm>/Abca1<tm1Jdm> PMID:15026428
- Adipor2 (adiponectin receptor 2): Adipor2<tm1Dgen>/Adipor2<tm1Dgen>
- Ahr (aryl-hydrocarbon receptor): Ahr<tm1.2Arte>/Ahr<tm1.2Arte> PMID:24174576
- Akt1 (Akt serine/threonine kinase 1): Akt1<tm1Nhy>/Akt1<tm1Nhy> PMID:11544177
- Alkbh1 (alkB homolog 1, histone H2A dioxygenase): Alkbh1<tm1Klng>/Alkbh1<tm1Klng> PMID:21072209
- Alms1 (ALMS1, centrosome and basal body associated): Alms1<L2131X>/Alms1<L2131X> PMID:17206865
- Amhr2 (anti-Mullerian hormone type 2 receptor): Amhr2<tm1Bhr>/Amhr2<tm1Bhr> PMID:8895659
- Ankrd31 (ankyrin repeat domain 31): Ankrd31<em1Sky>/Ankrd31<em1Sky> PMID:31003867
- Arid5b (AT-rich interaction domain 5B): Arid5b<tm1Pjh>/Arid5b<tm1Pjh> PMID:11483573
- Aspm (abnormal spindle microtubule assembly): Aspm<tm1.2Kxi>/Aspm<tm1.2Kxi> PMID:24220505
- Atm (ataxia telangiectasia mutated): Atm<tm1Mfl>/Atm<tm1Mfl> PMID:11389091
- B4galnt1 (beta-1,4-N-acetyl-galactosaminyl transferase 1): B4galnt1<tm1Rlp>/B4galnt1<tm1Rlp> PMID:10021458
- Bmp4 (bone morphogenetic protein 4): Bmp4<tm1.1Jlch>/Bmp4<tm1.1Jlch> PMID:16624858
- Bmp8a (bone morphogenetic protein 8a): Bmp8a<tm1Blh>/Bmp8a<tm1Blh> PMID:9463357
- Bmp8b (bone morphogenetic protein 8b): Bmp8b<tm1Blh>/Bmp8b<tm1Blh> PMID:8682296
- Bmyc (brain expressed myelocytomatosis oncogene): Bmyc<tm1Mpo>/Bmyc<tm1Mpo> PMID:22869780
- Camk4 (calcium/calmodulin-dependent protein kinase IV): Camk4<tm1Arm>/Camk4<tm1Arm> PMID:10932193
- Cdc14a (CDC14 cell division cycle 14A): Cdc14a<tm1a(EUCOMM)Hmgu>/Cdc14a<tm1b(EUCOMM)Hmgu> PMID:29293958; Cdc14a<tm1b(EUCOMM)Hmgu>/Cdc14a<tm1b(EUCOMM)Hmgu> PMID:29293958; Cdc14a<tm1d(EUCOMM)Hmgu>/Cdc14a<tm1d(EUCOMM)Hmgu> PMID:29293958; 1 more
- Clcn2 (chloride channel, voltage-sensitive 2): Clcn2<tm1Tjj>/Clcn2<tm1Tjj> PMID:11250895
- Clec4a2 (C-type lectin domain family 4, member a2): Clec4a2<tm1.1Cfg>/Clec4a2<tm1.1Cfg> PMID:23118208
- Cnot7 (CCR4-NOT transcription complex, subunit 7): Cnot7<tm1Tno>/Cnot7<tm1Tno> PMID:15107851; Cnot7<tm1Jpr>/Cnot7<tm1Jpr> PMID:15199137
- Dcun1d1 (defective in cullin neddylation 1 domain containing 1): Dcun1d1<Gt(RRR261)Byg>/Dcun1d1<Gt(RRR261)Byg> PMID:30653527
- Dnaja1 (DnaJ heat shock protein family (Hsp40) member A1): Dnaja1<tm1Kate>/Dnaja1<tm1Kate> PMID:15660130
- E2f1 (E2F transcription factor 1): E2f1<tm1Njd>/E2f1<tm1Njd> PMID:8653789
- Ehd1 (EH-domain containing 1): Ehd1<tm1.2Haba>/Ehd1<tm1.2Haba> PMID:20359371
- Esr1 (estrogen receptor 1 (alpha)): Esr1<tm1Ksk>/Esr1<tm1Ksk> PMID:8895349; Esr1<tm1Ksk>/Esr1<tm1Ksk> PMID:8723431; Esr1<tm1Ksk>/Esr1<tm1Ksk> PMID:18755802
- Faap20 (Fanconi anemia core complex associated protein 20): Faap20<tm1(KOMP)Mbp>/Faap20<tm1(KOMP)Mbp> PMID:25917546
- Fanca (Fanconi anemia, complementation group A): Fanca<tm1.1Wong>/Fanca<tm1.1Wong> PMID:12913077; Fanca<tm1Wong>/Fanca<tm1Wong> PMID:12913077
- Fancb (Fanconi anemia, complementation group B): Fancb<em1Shnk>/Fancb<em1Shnk> PMID:26123487
- Fancc (Fanconi anemia, complementation group C): Fancc<tm1Mab>/Fancc<tm1Mab> PMID:8630504
- Fanci (Fanconi anemia, complementation group I): Fanci<em2Szh>/Fanci<em2Szh> PMID:34373449
- Fancm (Fanconi anemia, complementation group M): Fancm<em1Qsh>/Fancm<em1Qsh> PMID:29895858
- Foxa3 (forkhead box A3): Foxa3<tm1Khk>/Foxa3<tm1Khk> PMID:17488644
- Hip1 (huntingtin interacting protein 1): Hip1<tm1Tsr>/Hip1<tm1Tsr> PMID:11604514; Hip1<tm1Tsr>/Hip1<+> PMID:11604514
- Hormad1 (HORMA domain containing 1): Hormad1<tm1Rajk>/Hormad1<tm1Rajk> PMID:21079677
- Hoxa10 (homeobox A10): Hoxa10<tm1Ipc>/Hoxa10<tm1Ipc> PMID:7667266
- Hsd17b4 (hydroxysteroid (17-beta) dehydrogenase 4): Hsd17b4<tm1Baes>/Hsd17b4<tm1Baes> PMID:16484321
- Ing2 (inhibitor of growth family, member 2): Ing2<tm1.1Ccha>/Ing2<tm1.1Ccha> PMID:21124965
- Kcnj6 (potassium inwardly-rectifying channel, subfamily J, member 6): Kcnj6<wv>/Kcnj6<wv> PMID:8081012
- Kif18a (kinesin family member 18A): Kif18a<tm1Zgwg>/Kif18a<tm1Zgwg> PMID:20981276
- Kiss1r (KISS1 receptor): Kiss1r<tm1.1Lex>/Kiss1r<tm1.1Lex> PMID:22067321
- M1ap (meiosis 1 associated protein): M1ap<Gt(RRO290)Byg>/M1ap<Gt(RRO290)Byg> PMID:23269666
- Mad2l2 (MAD2 mitotic arrest deficient-like 2): Mad2l2<tm1Ymu>/Mad2l2<tm1Ymu> PMID:23463509
- Mettl5 (methyltransferase 5, N6-adenosine): Mettl5<em1Schne>/Mettl5<em1Schne> PMID:32217665
- Mgat5b (mannoside acetylglucosaminyltransferase 5, isoenzyme B): Mgat5b<tm1.1Cfg>/Mgat5b<tm1.1Cfg> PMID:23118208
- Mir202 (microRNA 202): Mir202<em1Hncs>/Mir202<em1Hncs> PMID:35712867
- Mov10l1 (Mov10 like RISC complex RNA helicase 1): Mov10l1<tm1.2Eno>/Mov10l1<tm1.2Eno> PMID:20547853
- Nf1 (neurofibromin 1): Nf1<Mhdadsk9>/Nf1<+> PMID:30571760
- Nfe2l2 (nuclear factor, erythroid derived 2, like 2): Nfe2l2<tm1Ywk>/Nfe2l2<tm1Ywk> PMID:20692336
- Nhlh2 (nescient helix loop helix 2): Nhlh2<tm1Irk>/Nhlh2<tm1Irk> PMID:9090387
- Npc1 (NPC intracellular cholesterol transporter 1): Npc1<m1N>/Npc1<m1N> PMID:16850391
- Nr0b1 (nuclear receptor subfamily 0, group B, member 1): Nr0b1<tm1.1Lja>/Y PMID:11564714
- Nr2c2 (nuclear receptor subfamily 2, group C, member 2): Nr2c2<tm1Chc>/Nr2c2<tm1Chc> PMID:15199144
- Nr5a1 (nuclear receptor subfamily 5, group A, member 1): Nr5a1<tm1.1Hain>/Nr5a1<tm1.1Hain> PMID:21820362
- Nup210l (nucleoporin 210-like): Nup210l<Tg(Gt(ROSA)26Sor-EGFP)130910Eps>/Nup210l<Tg(Gt(ROSA)26Sor-EGFP)130910Eps> PMID:20034429
- Orai1 (ORAI calcium release-activated calcium modulator 1): Orai1<Gt(XL922)Byg>/Orai1<Gt(XL922)Byg> PMID:26969191
- Ovol1 (ovo like zinc finger 1): Ovol1<tm1Efu>/Ovol1<tm1Efu> PMID:9808631
- Pcyt1b (phosphate cytidylyltransferase 1, choline, beta isoform): Pcyt1b<tm1Mkar>/Y PMID:15143167
- Pin1 (peptidyl-prolyl cis/trans isomerase, NIMA-interacting 1): Pin1<tm1Tuc>/Pin1<tm1Tuc> PMID:11805292
- Pold3 (polymerase (DNA-directed), delta 3, accessory subunit): Pold3<em1Linl>/Pold3<+> PMID:29447390
- Polg (polymerase (DNA directed), gamma): Polg<tm1.1Lrsn>/Polg<tm1.1Lrsn> PMID:15164064
- Ppm1d (protein phosphatase 1D magnesium-dependent, delta isoform): Ppm1d<tm1Lad>/Ppm1d<tm1Lad> PMID:11809801
- Pum2 (pumilio RNA-binding family member 2): Pum2<Gt(XE772)Byg>/Pum2<Gt(XE772)Byg> PMID:17219433
- Rad18 (RAD18 E3 ubiquitin protein ligase): Rad18<tm1Stat>/Rad18<tm1Stat> PMID:19068231
- Ranbp9 (RAN binding protein 9): Ranbp9<Gt(RHA056)Byg>/Ranbp9<Gt(RHA056)Byg> PMID:21561988
- Rara (retinoic acid receptor, alpha): Rara<tm1Ipc>/Rara<tm1Ipc> PMID:8394014
- Ret (ret proto-oncogene): Ret<tm3.1(RET)Jmi>/Ret<+> PMID:15469971
- Rnf216 (ring finger protein 216): Rnf216<tm1b(EUCOMM)Wtsi>/Rnf216<tm1b(EUCOMM)Wtsi> PMID:30649198
- Rnf8 (ring finger protein 8): Rnf8<Gt(RRR260)Byg>/Rnf8<Gt(RRR260)Byg> PMID:20385750; Rnf8<Gt(AS0574)Wtsi>/Rnf8<Gt(AS0574)Wtsi> PMID:20385750
- Rxrb (retinoid X receptor beta): Rxrb<tm1Ipc>/Rxrb<tm1Ipc> PMID:8557197
- Safb (scaffold attachment factor B): Safb<tm1So>/Safb<tm1So> PMID:15798188
- Sgms1 (sphingomyelin synthase 1): Sgms1<Gt(E201D11)Wrst>/Sgms1<Gt(E201D11)Wrst> PMID:27788151
- Six5 (sine oculis-related homeobox 5): Six5<tm1Rdd>/Six5<tm1Rdd> PMID:15163633; Six5<tm1Rdd>/Six5<+> PMID:15163633
- Spag16 (sperm associated antigen 16): Spag16<tm1Jfs>/Spag16<+> PMID:15328412
- Spast (spastin): Spast<tm1a(KOMP)Wtsi>/Spast<tm1a(KOMP)Wtsi> PMID:36971361
- t (t-complex): t<w2>/t<w2> PMID:9674995; t<w8>/t<w8> PMID:9674995
- Taf4b (TATA-box binding protein associated factor 4b): Taf4b<tm1Rtj>/Taf4b<tm1Rtj> PMID:15774719
- Tasp1 (taspase, threonine aspartase 1): Tasp1<tm1.1Jjdh>/Tasp1<tm1.1Jjdh> PMID:24176642
- Tbpl1 (TATA box binding protein-like 1): Tbpl1<tm1Rgr>/Tbpl1<tm1Rgr> PMID:11352070
- Thap4 (THAP domain containing 4): Thap4<em1Nvl>/Thap4<em1Nvl> PMID:38658415
- Tinf2 (Terf1 (TRF1)-interacting nuclear factor 2): Tinf2<tm2.2Tdl>/Tinf2<+> PMID:24449270
- Tmem203 (transmembrane protein 203): Tmem203<tm1.1Roml>/Tmem203<tm1.1Roml> PMID:25996873
- Tsn (translin): Tsn<Gt(OST63223)Lex>/Tsn<Gt(OST63223)Lex> PMID:12944470
- Tssk3 (testis-specific serine kinase 3): Tssk3<em1Osb>/Tssk3<em1Osb> PMID:36306217
- Ube2w (ubiquitin-conjugating enzyme E2W (putative)): Ube2w<tm1d(EUCOMM)Wtsi>/Ube2w<tm1d(EUCOMM)Wtsi> PMID:26601958
- Usp1 (ubiquitin specific peptidase 1): Usp1<tm1.1Ada>/Usp1<tm1.1Ada> PMID:19217432
- Vip (vasoactive intestinal polypeptide): Vip<tm1Clw>/Vip<tm1Clw> PMID:17592029
- Vipr2 (vasoactive intestinal peptide receptor 2): Vipr2<tm1Hmh>/Vipr2<tm1Hmh> PMID:12239111
- Vrk1 (vaccinia related kinase 1): Vrk1<Gt(RRR178)Byg>/Vrk1<Gt(RRR178)Byg> PMID:19696012
- vtab: vtab/vtab
- Wdr11 (WD repeat domain 11): Wdr11<Gt(Ayu21-KBW205)Imeg>/Wdr11<Gt(Ayu21-KBW205)Imeg> PMID:29263200
- Wwox (WW domain-containing oxidoreductase): Wwox<Gt(XG218)Byg>/Wwox<Gt(XG218)Byg> PMID:17823927
- Xpa (xeroderma pigmentosum, complementation group A): Xpa<tm1Tnka>/Xpa<tm1Tnka> PMID:18790090
- Ybx3 (Y box protein 3): Ybx3<tm1Ley>/Ybx3<tm1Ley> PMID:16954378
- Ythdf2 (YTH N6-methyladenosine RNA binding protein 2): Ythdf2<em2Jhha>/Ythdf2<em2Jhha> PMID:32943573
- Zbtb16 (zinc finger and BTB domain containing 16): Zbtb16<tm1Ppp>/Zbtb16<tm1Ppp> PMID:15156143; Zbtb16<lu>/Zbtb16<lu> PMID:20338044
- Zfp296 (zinc finger protein 296): Zfp296<tm1Miya>/Zfp296<tm1Miya> PMID:28963472
- Zfp384 (zinc finger protein 384): Zfp384<tm1Tnk>/Zfp384<tm1Tnk> PMID:15189450

Phenotype: seminiferous tubule degeneration
a retrogressive impairment of function or destruction of the tubules in the testes where spermatogenesis occurs
Identifier: MP:0001154
Synonyms: degeneration of seminiferous tubules
Parent terms: is a abnormal seminiferous tubule morphology
